autosomal dominant nonsyndromic deafness 56
Xenopus tropicalis, Alliance of Genome Resources disease annotations

An autosomal dominant nonsyndromic deafness that has material basis in mutation in the TNC gene on chromosome 9q33.

Identifier: DOID:0110581
Synonyms: autosomal dominant deafness 56; AUTOSOMAL DOMINANT NONSYNDROMIC HEARING LOSS 56; DFNA56
Parent terms: is a autosomal dominant nonsyndromic deafness
Evidence codes: IEA electronic annotation

Associated genes (1):
- tnc (tenascin C): implicated via orthology, IEA based on TNC (Hsa)
